Hastula hectica: curated Gene Ontology annotations
Source: UniProt-GOA
Evidence codes: EXP inferred from experiment

extracellular region (cellular component, GO:0005576)
- P0CI07 (Augerpeptide hheTx1): located in, EXP PMID:17886885
